Popov-Chang syndrome
Xenopus laevis, Alliance of Genome Resources disease annotations

An autosomal dominant intellectual developmental disorder characterized by global developmental delay and impaired intellectual development with poor or absent speech that has material basis in heterozygous mutation in the YWHAZ gene on chromosome 8q22.

Identifier: DOID:0070709
Synonyms: NEDISDF; neurodevelopmental disorder with impaired speech and dysmorphic features; POPCHAS
Parent terms: is a autosomal dominant intellectual developmental disorder; is a speech disorder
Evidence codes: IEA electronic annotation

Associated genes (2):
- ywhaz.S (tyrosine 3-monooxygenase/tryptophan 5-monooxygenase activation protein zeta S homeolog): implicated via orthology, IEA based on YWHAZ (Hsa)
- ywhaz.L (tyrosine 3-monooxygenase/tryptophan 5-monooxygenase activation protein zeta L homeolog): implicated via orthology, IEA based on YWHAZ (Hsa)
